Organism: Candida albicans SC5314
Source: Gene Ontology annotations
Aspect: molecular function
Evidence codes: IBA biological aspect of ancestor

Genes annotated directly (1):
- ZRT2: enables, IBA

GO term: low-affinity zinc ion transmembrane transporter activity
Enables the transfer of a solute or solutes from one side of a membrane to the other according to the reaction: Zn2+ = Zn2+, probably powered by proton motive force. In low-affinity transport the transporter is able to bind the solute only if it is present at very high concentrations.
Identifier: GO:0000007
Parent terms: is a zinc ion transmembrane transporter activity
